# Kinome_525

Organism: Homo sapiens
Source: DSigDB
Evidence: kinase inhibitor profiling, Roche panel

Targets (1):
- FLT1 (fms related receptor tyrosine kinase 1): Ki 3.16228 nM
